1-acylglycerol-3-phosphate O-acyltransferase activity
Caenorhabditis elegans, Gene Ontology annotations

Catalysis of the reaction: acyl-CoA + 1-acyl-sn-glycerol-3-phosphate = CoA + 1,2-diacyl-sn-glycerol-3-phosphate.

Identifier: GO:0003841
Synonyms: 1-acyl-sn-glycerol-3-phosphate acyltransferase activity; lysophosphatidate acyltransferase activity
Parent terms: is a acylglycerol O-acyltransferase activity; is a lysophosphatidic acid acyltransferase activity
Aspect: molecular function
Evidence codes: IBA biological aspect of ancestor; IEA electronic annotation

Genes annotated directly (3):
- acl-1 (Putative 1-acyl-sn-glycerol-3-phosphate acyltransferase acl-1): enables, IEA; IBA
- acl-12 (Putative 1-acyl-sn-glycerol-3-phosphate acyltransferase acl-12): enables, IEA
- acl-2 (1-acylglycerol-3-phosphate O-acyltransferase;Putative 1-acyl-sn-glycerol-3-phosphate acyltransferase acl-2): enables, IEA; IBA
